# positive regulation of odontoblast differentiation

Organism: Gallus gallus
Source: Gene Ontology annotations
Aspect: biological process
Evidence codes: IEA electronic annotation

Any process that activates or increases the frequency, rate or extent of odontoblast differentiation.

Genes annotated directly: involved in, IEA (4):
IPO7, BMP2, BMP4, CTNNB1

Identifier: GO:1901331
Synonyms: up regulation of odontoblast differentiation; up-regulation of odontoblast differentiation; upregulation of odontoblast differentiation
Parent terms: is a regulation of odontoblast differentiation; is a positive regulation of neuroepithelial cell differentiation
Regulates: positively regulates odontoblast differentiation
